# glucose-6-phosphate dehydrogenase activity

Organism: Canis lupus familiaris
Source: Gene Ontology annotations
Aspect: molecular function
Evidence codes: IBA biological aspect of ancestor; IEA electronic annotation

Catalysis of the reaction: D-glucose 6-phosphate + NADP+ = D-glucono-1,5-lactone 6-phosphate + NADPH + H+.

Genes annotated directly (2):
- G6PD (glucose-6-phosphate dehydrogenase): enables, IEA; IBA
- H6PD (hexose-6-phosphate dehydrogenase/glucose 1-dehydrogenase): enables, IEA; IBA

Identifier: GO:0004345
Synonyms: 6-phosphoglucose dehydrogenase activity; D-glucose 6-phosphate dehydrogenase activity; G6PDH; glucose 6-phosphate dehydrogenase (NADP) activity; glucose-6-phosphate 1-dehydrogenase activity; NADP-dependent glucose 6-phosphate dehydrogenase activity
Parent terms: is a oxidoreductase activity, acting on the CH-OH group of donors, NAD or NADP as acceptor
